Organism: Homo sapiens
Source: Enrichr library Rummagene kinases
Set type: gene sets mined from supplementary tables of open-access papers
Resource: https://rummagene.com/

Genes (14):
LASP1, FRMD6, SRSF3, TRIB1, PTBP1, DUSP6, ENC1, TMPO, SGK1, HNRNPH1, IFRD1, PATZ1, EPHA2, TNRC18

Gene set: PMC5469484-pone.0179464.s010.xlsx-Sheet1-Supplementary Table S10 Repression Of MYOD On Target Genes In IMR-90 Cells Cultured With Growth Medium GM And Differentiation Medium DM DMPK
Study: PMC5469484
